Organism: Macaca mulatta
Source: Gene Ontology annotations
Aspect: biological process
Evidence codes: IEA electronic annotation

Genes annotated directly (3):
- PDGFRA (platelet derived growth factor receptor alpha): involved in, IEA
- SLC4A11 (solute carrier family 4 member 11): involved in, IEA
- WNT3 (Wnt family member 3): involved in, IEA

Further genes annotated to more specific terms (7):
- GSK3B (glycogen synthase kinase 3 beta)
- LTBP3 (latent transforming growth factor beta binding protein 3)
- NR6A1 (nuclear receptor subfamily 6 group A member 1)
- REST (RE1 silencing transcription factor)
- SOX5 (SRY-box transcription factor 5)
- SOX6 (SRY-box transcription factor 6)
- SOX9 (SRY-box transcription factor 9)

GO term: regulation of mesenchymal stem cell differentiation
Any process that modulates the frequency, rate or extent of mesenchymal stem cell differentiation.
Identifier: GO:2000739
Parent terms: is a regulation of stem cell differentiation
Regulates: regulates mesenchymal stem cell differentiation
Child terms with annotated genes: negative regulation of mesenchymal stem cell differentiation (2); positive regulation of mesenchymal stem cell differentiation (5); regulation of amniotic stem cell differentiation (1)
